Organism: Rattus norvegicus
Source: miEAA, GO Annotations indirect mature

microRNAs (6):
rno-miR-9a-5p, rno-miR-93-5p, rno-miR-34a-5p, rno-miR-200a-3p, rno-miR-140-5p, rno-miR-138-5p

microRNA set: phosphatase inhibitor activity (GO:0019212)
